Set: ehlers-danlos
Species: Homo sapiens
Database: Enrichr library OMIM Disease
Set type: genes associated with a disease
Resource: http://www.omim.org/downloads

Genes (11):
- SLC39A13 (solute carrier family 39 member 13)
- TNXB (tenascin XB)
- COL5A1 (collagen type V alpha 1 chain)
- C1R (complement C1r)
- COL5A2 (collagen type V alpha 2 chain)
- ADAMTS2 (ADAM metallopeptidase with thrombospondin type 1 motif 2)
- COL3A1 (collagen type III alpha 1 chain)
- COL1A2 (collagen type I alpha 2 chain)
- COL1A1 (collagen type I alpha 1 chain)
- PLOD1 (procollagen-lysine,2-oxoglutarate 5-dioxygenase 1)
- B4GALT7 (beta-1,4-galactosyltransferase 7)
